Kinase: PRKACB (protein kinase cAMP-activated catalytic subunit beta)
Species: Homo sapiens
Database: KEA3, PhosD.All library
Content: substrates predicted by PhosD

Predicted substrates (18):
CASP8, CHD7, DNMT1, FGR, GRB2, HLCS, KDM1A, LYN, MTA1, MTA2, NGFR, RIPK2, SH3GLB1, SIX3, SQSTM1, TERF1, TRADD, ZEB2
